GWAS Catalog 2025
Organism: Homo sapiens
Source: Enrichr
Each entry lists genes mapped to variants associated with a trait.

## CLEFT PALATE
Genes: UGT3A2, CTNNA2, LCMT1, GRHL3, YAP1, SULT2A1, DACH1, PRKN

## CANNABIS USE
Genes: NCAM1, SMG6, ATP2A1, CADM2, ZNF704, RABEP2, SDK1, NR2F2

## EXTRAVERSION
Genes: RBFOX1, WSCD2, PCDH15, GBE1, MTMR9

## CARDIORESPIRATORY FITNESS (800M RUN TIME)
Genes: RARG, COL18A1, GMPS, PRKCA, PTPRD, CNTN5, GCOM1

## STREP THROAT
Genes: HLA-B, ERRFI1, HLA-DQB1, SLC45A1, HLA-DRB1, HLA-DQA1

## SUICIDE RISK
Genes: PDLIM1, PRKCE, B3GALT5, SORBS1, IGSF5

## HIP GEOMETRY
Genes: ZNF366, ERC2, ADGRV1, VAMP1, KCNH8, PHACTR1, NRG1

## AGING TRAITS
Genes: KCNAB1, GNG4, GALNT13, CCDC60, KLHL25

## OSTEOSARCOMA
Genes: GRM4, ADAMTS6, GDI2, TASOR2, ADAMTS17

## MOLAR-INCISOR HYPOMINERALIZATION
Genes: SLC28A3, RMI1, NFATC2, TTLL12, CDH5, SCUBE1, PPARGC1A, KCNG1

## ARTERIAL STIFFNESS (BRACHIAL-FEMORAL PULSE WAVE VELOCITY)
Genes: SMARCA2, AGTRAP, PTPRK, FBXO44, FBXO6, DRAXIN, MAD2L2, STAC

## BIRTH LENGTH
Genes: SF3B4, ADGRG6, LCORL, HMGA2, HSD17B12, DCST2, TTC17

## COLON CANCER
Genes: NISCH, PTGER3, TLR9, SIRAL2, SYMPK, FBLN1, STAB1

## OTITIS MEDIA
Genes: HIPK4, PRX, PLD3, SERTAD1, SERTAD3, BLVRB

## CHRONIC HEPATITIS C INFECTION
Genes: HLA-DQB1, HLA-DQA1, IFNL3, ITPA, DEPDC5, IFNL2, IFNL1

## PANCREAS FAT
Genes: FAM25C, PARP11, FAF1, CEBPB, PABPN1L, PLEKHM3, CEBPG, ABO

## MDD (BROAD)
Genes: LY86, SP4, LZTS1, ATP6V1B2, SLC18A1, GRM7

## READING DISABILITY
Genes: CHST8, UNC5D, DUSP26, AIPL1, HDAC9

## FRONTAL FIBROSING ALOPECIA
Genes: ST3GAL1, CYP1B1, HLA-A, HLA-B, SEMA4B

## UREA LEVELS
Genes: PRKAG2, TMEM171, DCDC1, UNCX, MTX1

## EGG ALLERGY
Genes: ERCC4, ABCB11, COG7, SGCD, ITIH6

## DELTA-5 DESATURASE ACTIVITY RESPONSE TO N3-POLYUNSATURATED FAT SUPPLEMENT
Genes: MYRF, UBXN6, FEN1, FADS1, FADS2

## IMPULSIVITY
Genes: EIPR1, EGFR, LANCL2, CRPPA, TRIM67, DNAH9, MYT1L

## COLD SORES
Genes: HLA-A, MICB, MICA, HLA-B, HLA-C, POU5F1, HLA-DRB1

## IGG LEVELS
Genes: PDHB, UNC13A, FCGR2B, TNFSF13B, TNFRSF13B, HLA-DQB1, AFF3

## METABOLITE LEVELS (5-HIAA/ MHPG RATIO)
Genes: CLEC14A, COL4A3, ADAM12, ROBO2, SSTR1, PIEZO2, CCND3

## GLUCOSURIA
Genes: NEUROD1, SLC5A2, HNF1A, TCF7L2, HLA-DQB1

## ADIPOSITY
Genes: LYPLAL1, IRS1, TFAP2B, FTO, MSRA, LRRFIP1, SPRY2, TBCE

## HYPEROPIA
Genes: RORB, RBFOX1, ZIC2, ZIC5, LAMA2, TOX, GJD2

## T WAVE MORPHOLOGY RESTITUTION DURING EXERCISE
Genes: SCN5A, RNF207, NOS1AP, KCNJ2, SOX5, PREP, KCNH2, SCN10A

